GO term: histone H4K16 deacetylase activity, NAD-dependent
Species: Candida albicans SC5314
Database: Gene Ontology annotations
Description: Catalysis of the reaction: histone H4 N6-acetyl-L-lysine (position 16) + NAD+ + H2O = histone H4 L-lysine (position 16) + 2''-O-acetyl-ADP-D-ribose + nicotinamide. This reaction transfers an acetyl group attached to a lysine residue in H4K16 to NAD, producing nicotinamide.
Identifier: GO:0046970
Synonyms: NAD-dependent histone deacetylase activity (H4-K16 specific); NAD-dependent histone H4-K16 deacetylase activity; NAD-dependent histone H4K16 deacetylase activity
Parent terms: is a histone deacetylase activity, NAD-dependent; is a histone H4K deacetylase activity
Aspect: molecular function
Evidence codes: IBA biological aspect of ancestor; IEA electronic annotation

Genes annotated directly (2):
- SIR2 (Sir2p): enables, IBA
- HST1 (histone deacetylase): enables, IEA; IBA
